nuclear outer membrane
Homo sapiens, Harmonizome dataset GO Cellular Component Annotations 2025

The outer, i.e. cytoplasm-facing, lipid bilayer of the nuclear envelope; continuous with the endoplasmic reticulum of the cell and sometimes studded with ribosomes. (Gene Ontology, GO_0005640)

Link: http://amigo.geneontology.org/amigo/term/GO:0005640
Set type: cellular component
Association: gene-cellular component associations from curated gene annotations
Measurement: association by literature curation

Genes (20):
- CLMN (calmin)
- DHCR7 (7-dehydrocholesterol reductase)
- EMD (emerin)
- ENO1 (enolase 1)
- GHRHR (growth hormone releasing hormone receptor)
- GUCY2D (guanylate cyclase 2D, retinal)
- GUCY2F (guanylate cyclase 2F, retinal)
- ITPR3 (inositol 1,4,5-trisphosphate receptor type 3)
- ITPRIP (inositol 1,4,5-trisphosphate receptor interacting protein)
- KASH5 (KASH domain containing 5)
- LTC4S (leukotriene C4 synthase)
- PSEN1 (presenilin 1)
- PTGS2 (prostaglandin-endoperoxide synthase 2)
- RETSAT (retinol saturase)
- SMPD4 (sphingomyelin phosphodiesterase 4)
- SYNE3 (spectrin repeat containing nuclear envelope family member 3)
- SYNE4 (spectrin repeat containing nuclear envelope family member 4)
- TMEM53 (transmembrane protein 53)
- UGT2B28 (UDP glucuronosyltransferase family 2 member B28)
- ZNF547 (zinc finger protein 547)
